actin filament-based movement
Gallus gallus, Gene Ontology annotations

Movement of organelles or other particles along actin filaments, or sliding of actin filaments past each other, mediated by motor proteins.

Identifier: GO:0030048
Parent terms: is a actin filament-based process
Child terms with annotated genes: vesicle transport along actin filament (2); nuclear migration along microfilament (1); actin-mediated cell contraction (32)
Aspect: biological process
Evidence codes: IBA biological aspect of ancestor; IDA direct assay; IEA electronic annotation; ISS sequence or structural similarity; NAS non-traceable author statement

Genes annotated directly (9):
- MYLPF (myosin light chain, phosphorylatable, fast skeletal muscle): involved in, NAS PMID:11287639
- MYO7A (myosin VIIA): involved in, IEA
- MYO6 (myosin VI): involved in, IBA; ISS
- MYH11 (myosin, heavy chain 11, smooth muscle): involved in, NAS PMID:11287639
- MYO9B (myosin IXB): involved in, IEA; IBA
- MYL6 (myosin, light chain 6, alkali, smooth muscle and non-muscle): involved in, NAS PMID:11287639
- MYH9 (myosin, heavy chain 9, non-muscle): involved in, IEA; ISS PMID:1912569
- MYO1A (myosin IA): involved in, IDA PMID:15596489; IBA
- ACTC1 (actin alpha cardiac muscle 1): involved in, IEA

Genes annotated directly: involved in, IBA (4):
MYO1C MYO1B MYO1G MYO1H

Complexes and other annotated entities (1):
- Myosin class II complex, MYH11-MYL6-MYL11 variant: involved in, NAS PMID:11287639

Further genes annotated to more specific terms (34):
- A0A8V1A1B4
- ACTN4 (actinin, alpha 4)
- ANK2 (ankyrin 2)
- CACNA1C (calcium voltage-gated channel subunit alpha1 C)
- CACNA1D (calcium voltage-gated channel subunit alpha1 D)
- CACNA2D1 (calcium voltage-gated channel auxiliary subunit alpha2delta 1)
- CACNB2 (calcium voltage-gated channel auxiliary subunit beta 2)
- DLG1 (discs large MAGUK scaffold protein 1)
- EMP2 (epithelial membrane protein 2)
- EPDR1 (ependymin related 1)
- FNBP1L (formin binding protein 1 like)
- GPD1L (glycerol-3-phosphate dehydrogenase 1 like)
- GSN (gelsolin)
- KCNE1 (potassium voltage-gated channel subfamily E regulatory subunit 1)
- KCNE2 (potassium voltage-gated channel subfamily E regulatory subunit 2)
- KCNE3 (potassium voltage-gated channel subfamily E regulatory subunit 3)
- KCNE4 (potassium voltage-gated channel subfamily E regulatory subunit 4)
- KCNE5 (potassium voltage-gated channel subfamily E regulatory subunit 5)
- KCNH2 (potassium voltage-gated channel subfamily H member 2)
- KCNJ2 (Potassium inwardly rectifying channel subfamily J member 2)
- KCNJ5 (Potassium inwardly rectifying channel subfamily J member 5)
- KCNJ8 (Potassium inwardly rectifying channel subfamily J member 8)
- KCNQ1 (potassium voltage-gated channel subfamily Q member 1)
- LUZP1 (leucine zipper protein 1)
- MYH7 (myosin, heavy chain 7, cardiac muscle, beta)
- PARVA (parvin alpha)
- PKP2 (plakophilin 2)
- QKI (QKI, KH domain containing RNA binding)
- RYR2 (ryanodine receptor 2)
- SCN4B (sodium voltage-gated channel beta subunit 4)
- SNTA1 (syntrophin alpha 1)
- SUN2 (Sad1 and UNC84 domain containing 2)
- TNNT2 (troponin T2, cardiac type)
- VIL1 (villin 1)
